PMC9537175-41420 2022 1204 MOESM1 ESM.docx-0-DUB ZUP1
Homo sapiens, Enrichr library Rummagene transcription factors

Study: PMC9537175
Set type: gene sets mined from supplementary tables of open-access papers
Resource: https://rummagene.com/

Genes (14):
- CYLD (CYLD lysine 63 deubiquitinase)
- OTUD1 (OTU deubiquitinase 1)
- OTUD7B (OTU deubiquitinase 7B)
- PSMD14 (proteasome 26S subunit, non-ATPase 14)
- RNFT1 (ring finger protein, transmembrane 1)
- STAMBP (STAM binding protein)
- USP1 (ubiquitin specific peptidase 1)
- USP10 (ubiquitin specific peptidase 10)
- USP14 (ubiquitin specific peptidase 14)
- USP19 (ubiquitin specific peptidase 19)
- USP22 (ubiquitin specific peptidase 22)
- USP4 (ubiquitin specific peptidase 4)
- USP8 (ubiquitin specific peptidase 8)
- USP9X (ubiquitin specific peptidase 9 X-linked)
